Vesicular stomatitis New Jersey virus: curated Gene Ontology annotations
Source: UniProt-GOA
Evidence codes: IMP mutant phenotype

symbiont-mediated suppression of host transcription (biological process, GO:0039653)
- M (Matrix protein): involved in, IMP PMID:12663771

symbiont-mediated suppression of host translation (biological process, GO:0039604)
- M: involved in, IMP PMID:12663771

symbiont-mediated suppression of host type I interferon-mediated signaling pathway (biological process, GO:0039502)
- M: involved in, IMP PMID:12663771
